Organism: Homo sapiens
Source: Harmonizome dataset GeneSigDB Published Gene Signatures
Set type: PubMedID
Association: gene-PubMedID associations by PubMedID of publication reporting gene signature
Measurement: association by data aggregation

Genes (7):
RPS6KB2 PIK3CD MYO18A BAD MAP3K8 BAX MAP3K11

Gene list: 18260157-Table4
Study: PMID:18260157
Link: http://genesigdb.org/genesigdb/signaturedetail.jsp?signatureId=18260157-Table4
